immunodeficiency 53
Homo sapiens, Rat Genome Database disease ontology annotations

A combined T cell and B cell immunodeficiency characterized by recurrent upper and lower respiratory infections, increase in the CD4+ T cell to CD8+ T cell ratio, impaired T-cell proliferative responses to multiple antigens, and impaired ability to produce specific immunoglobulins that has material basis in homozygous or compound heterozygous mutation in the RELB gene on chromosome 19q13.32.

Identifier: DOID:0111992
Synonyms: IMD53
Parent terms: is a autosomal recessive disease; is a combined T cell and B cell immunodeficiency
Evidence codes: IAGP association of genotype and phenotype

Genes annotated directly (1):
- RELB (RELB proto-oncogene, NF-kB subunit): IAGP from ClinVar; IAGP from OMIM; IAGP from ClinVar PMID:25741868; 1 more
